# GO0033993 response to lipid

Organism: Homo sapiens
Source: miEAA, miRWalk GO mature

microRNAs (23):
hsa-miR-130b-3p, hsa-miR-193b-3p, hsa-miR-30a-5p, hsa-miR-335-5p, hsa-miR-1-3p, hsa-miR-24-3p, hsa-miR-19b-3p, hsa-miR-128-3p, hsa-miR-124-3p, hsa-miR-615-3p, hsa-miR-26b-5p, hsa-miR-32-5p, hsa-miR-130a-3p, hsa-miR-17-5p, hsa-miR-138-5p, hsa-miR-192-5p, hsa-miR-215-5p, hsa-miR-27b-3p, hsa-miR-19a-3p, hsa-miR-155-5p, hsa-miR-18a-5p, hsa-miR-20b-5p, hsa-miR-93-5p
